RPN1 (Saccharomyces cerevisiae): relations recorded in curated interaction databases

RPN1 interacts with ADH1 (IntAct/BioGRID) [PMID 16284124, 18757749]; ARF1 (BioGRID) [PMID 18757749]; ARG1 (BioGRID) [PMID 18757749]; ATG12 (IntAct/BioGRID) [PMID 11805837]; BAT1 (BioGRID) [PMID 18757749]; CCT3 (IntAct/BioGRID) [PMID 18757749, 19536198]; CCT4 (IntAct) [PMID 16429126, 19536198]; CCT5 (IntAct) [PMID 19536198]; CCT6 (IntAct/BioGRID) [PMID 16429126, 18757749]; CCT7 (BioGRID) [PMID 18757749]; CCT8 (BioGRID) [PMID 18757749]; CDC6 (IntAct) [PMID 16429126]; CDC7 (IntAct) [PMID 19013276]; CHC1 (IntAct) [PMID 16429126]; CMD1 (IntAct) [PMID 16429126]; COG4 (IntAct) [PMID 16429126]; CPA1 (BioGRID) [PMID 18757749]; CPA2 (BioGRID) [PMID 18757749]; CYC1 (IntAct) [PMID 16284124]; DDI1 (BioGRID) [PMID 15964793, 21627799, 22318722, 22815701]; DNM1 (IntAct) [PMID 16429126]; DPM1 (BioGRID) [PMID 18757749]; ENO1 (IntAct/BioGRID) [PMID 16284124, 18757749]; ENO2 (IntAct/BioGRID) [PMID 16284124, 18757749]; ESS1 (IntAct/BioGRID) [PMID 11805837].
RPN1 interacts with FAS1 (BioGRID) [PMID 18757749]; FPR1 (IntAct) [PMID 16284124]; FTH1 (IntAct) [PMID 16429126]; GCN1 (IntAct/BioGRID) [PMID 16429126, 18757749]; GPD1 (BioGRID) [PMID 18757749]; GSH1 (IntAct) [PMID 16429126]; HMG1 (IntAct) [PMID 16429126]; IDH2 (IntAct) [PMID 16429126]; IDI1 (BioGRID) [PMID 18757749]; IMD3 (BioGRID) [PMID 18757749]; IMP4 (IntAct) [PMID 16429126]; LEU1 (IntAct/BioGRID) [PMID 16284124, 18757749]; MDN1 (IntAct) [PMID 16429126]; MRI1 (BioGRID) [PMID 18757749]; MSH3 (IntAct) [PMID 16429126]; NAB2 (BioGRID) [PMID 19840948]; NDE1 (BioGRID) [PMID 18757749]; NOB1 (IntAct/BioGRID) [PMID 16554755]; NPR1 (IntAct/BioGRID) [PMID 16429126, 18757749]; NSL1 (BioGRID) [PMID 14565975]; OLA1 (IntAct/BioGRID) [PMID 16284124, 16429126, 16554755, 18757749]; PAB1 (IntAct) [PMID 16284124]; PGK1 (IntAct/BioGRID) [PMID 16284124, 18757749]; PGM1 (BioGRID) [PMID 18757749]; PHB2 (IntAct) [PMID 16429126].
RPN1 interacts with PIM1 (IntAct) [PMID 16429126]; RAD50 (IntAct) [PMID 16429126]; RAD51 (IntAct) [PMID 16429126]; RNR1 (IntAct/BioGRID) [PMID 16429126, 18757749]; RNR2 (BioGRID) [PMID 18757749]; RNR4 (BioGRID) [PMID 18757749]; RPF2 (BioGRID) [PMID 28115637]; RPL10 (BioGRID) [PMID 18757749]; RPL13A (IntAct) [PMID 16284124]; RPL18A (BioGRID) [PMID 18757749]; RPL23A (IntAct/BioGRID) [PMID 16429126, 18757749]; RPL3 (IntAct) [PMID 16429126]; RPL30 (BioGRID) [PMID 18757749]; RPL5 (IntAct/BioGRID) [PMID 16284124, 18757749]; RPL7A (BioGRID) [PMID 18757749]; RPN2 (IntAct/BioGRID) [PMID 9584156, 9741626, 10873636, 14759368, 16284124, 16429126 and 7 more]; RPS12 (BioGRID) [PMID 18757749]; RPS13 (BioGRID) [PMID 18757749]; RPS15 (BioGRID) [PMID 18757749]; RPS17B (BioGRID) [PMID 18757749]; RPS2 (IntAct/BioGRID) [PMID 16284124, 18757749]; RPS20 (BioGRID) [PMID 18757749]; RPS27A (IntAct) [PMID 16284124]; RPS3 (IntAct/BioGRID) [PMID 16429126, 18757749]; RPS5 (BioGRID) [PMID 18757749].
RPN1 interacts with RTN1 (BioGRID) [PMID 18757749]; SEM1 (IntAct/BioGRID) [PMID 15117943, 15610744, 16284124, 16554755, 19289793, 19446323]; SGF29 (BioGRID) [PMID 24307402]; SOD1 (BioGRID) [PMID 18757749]; SSA1 (IntAct/BioGRID) [PMID 16284124, 19536198, 22940862]; SSA2 (IntAct/BioGRID) [PMID 16284124, 16429126, 19536198, 22940862]; TAL1 (IntAct/BioGRID) [PMID 16284124, 18757749]; TCP1 (IntAct/BioGRID) [PMID 18757749, 19536198]; TIF1 (IntAct/BioGRID) [PMID 16284124, 18757749]; TOM1 (IntAct/BioGRID) [PMID 16429126, 27552055]; TPS2 (BioGRID) [PMID 18757749]; TRP2 (IntAct/BioGRID) [PMID 16429126, 18757749]; TRP3 (IntAct/BioGRID) [PMID 16429126, 18757749]; UBA1 (BioGRID) [PMID 18757749]; UGP1 (BioGRID) [PMID 18757749]; URB1 (BioGRID) [PMID 15226434].
RPN1 is in a complex with RPN2 (IntAct) [PMID 14681455, 26643069]; SEM1 (IntAct) [PMID 14681455, 26643069].